Organism: Rattus norvegicus
Source: Gene Ontology annotations
Aspect: cellular component
Evidence codes: ISS sequence or structural similarity

Genes annotated directly (1):
- Vcl (vinculin): located in, ISS

GO term: outer dense plaque of desmosome
The desmosomal part containing plakoglobins, plakophilins, the N-termini of desmoplakins, as well as the cytoplasmic tails of the desmosomal cadherins, which together attach the plaque to the plasma membrane.
Identifier: GO:0090636
Parent terms: is a cellular anatomical structure; part of desmosome
